# Aicardi-Goutieres syndrome 2

Organism: Rattus norvegicus
Source: Rat Genome Database disease ontology annotations
Evidence codes: ISO sequence orthology

A Aicardi-Goutieres syndrome characterized by calcification of the basal ganglia, chronic cerebrospinal fluid lymphocytosis, and negative serologic investigations for common prenatal infections and that has material basis in homozygous or compound heterozygous mutation in the gene encoding subunit B of ribonuclease H2, RNASEH2B, on chromosome 13q14.3.

Genes annotated directly (1):
- Rnaseh2b (ribonuclease H2, subunit B): ISO from OMIM; ISO from ClinVar PMID:16199547

Identifier: DOID:0061356
Synonyms: AGS2; RNASEH2B-related condition
Parent terms: is a Aicardi-Goutieres syndrome; is a autosomal recessive disease
